Nr1h4 (nuclear receptor subfamily 1, group H, member 4) (part 4 of 4)
Mus musculus, UniBind robust binding sites

Method: ChIP-seq peaks with a well-placed motif match, within 1000 bases of a transcription start site; from most of the collection's experiments

Genes with a site, most supported first, continued:
Dab2, Egflam, Gm16029, Wdr70, Cplane1, Nipbl, Npr3, Retreg1, Ank, Cmbl, Cct5, Atpsckmt, Sema5a, Snhg18, Gm41290, Stk3, Osr2, Fbxo43, Rnf19a, Ncald, Rrm2b, ENSMUSG00000115249, Cthrc1, Dpys, Lrp12,
9330182O14Rik, Zfpm2, Gm24903, Sybu, Med30, Samd12, Gm26684, Dscc1, Gm49257, Mtbp, Mrpl13, 9130401M01Rik, Zhx1, Gm29394, Fam91a1, Washc5, Nsmce2, Gm48947, Pvt1, ENSMUSG00000098998, Asap1, Zfat, ENSMUSG00000093387, Ptk2, Gm49066,
Gm3454, 9030619P08Rik, Zfp41, Zc3h3, Naprt, Pycr3, Zfp623, ENSMUSG00000116120, Ccdc166, ENSMUSG00000115946, Exosc4, Hgh1, Dgat1, Arhgap39, Cacng2, ENSMUSG00000092375, Gcat, Polr2f, 1700088E04Rik, Maff, Kdelr3, Cby1, Fam227a, Dnal4, Snord83b,
Syngr1, Rps19bp1, Sack1f, Sgsm3, Rbx1, ENSMUSG00000103520, Gm17597, Cyp2d10, ENSMUSG00000098722, Cyp2d35-ps, Cyp2d38-ps, Cyp2d40, Poldip3, Rnu12, Arfgap3, Ttll12, Scube1, Gm49539, Tafa5, Tubgcp6, Mapk12, Adm2, Ncaph2, Lmf2, Mapk8ip2,
Abcd2, Redic1, Slc2a13, Pdzrn4, Pus7l, Irak4, Ano6, ENSMUSG00000097643, Scaf11, Slc38a1, Pced1b, Amigo2, Rpap3, Hdac7, Tmem106c, Zfp641, Ccnt1, ENSMUSG00000091050, Dhh, Gm8973, Fmnl3, Tmprss12, Slc4a8, Acvr1b, Gm49501,
Krt84, Krt18, Zfp740, Prr13, Npff, Mir688, Hoxc12, Hoxc5, Mir615, Cbx5, Hnrnpa1, Adcy9, Anks3, Dnaaf8, Septin12, Nagpa, Eef2kmt, Gm41414, Atf7ip2, Litaf, ENSMUSG00000116274, Snn, Mir1945, A930007A09Rik, Pdxdc1,
ENSMUSG00000098652, Mzt2, Spidr, Top3b, Ypel1, Ube2l3, Hic2, Gm49573, Zdhhc8, Mir185, Gm49601, 2510002D24Rik, Gm28539, Hira, Mrpl40, Gm43388, Parl, Cyp2ab1, Dvl3, Ap2m1, Abcf3, Gm15760, Camk2n2, Thpo, Vps8,
Dnajb11, Tbccd1, Kng1, Snord2, Rfc4, ENSMUSG00000116733, C730014E05Rik, Rtp1, Bcl6, Gm37419, Gmnc, Fgf12, Dlg1, Gm24879, Meltf, Wdr53, Fbxo45, Rnf168, Ubxn7, Tnk2, Lmln, Mir1947, Osbpl11, Zfp148, Slc12a8,
Umps, Gm15829, Mylk, Pdia5, Slc49a4, Golgb1, Gm49599, Stxbp5l, Hgd, Timmdc1, Spice1, Boc, Mir3081, Cd200r4, Plcxd2, Trmt10c, Abi3bp, ENSMUSG00000082485, Tomm70a, Dcbld2, ENSMUSG00000086827, Cldnd1, Crybg3, ENSMUSG00000116574, Gm49635,
Cxadr, Mrpl39, Ltn1, Rwdd2b, Usp16, Cct8, B130034C11Rik, Mrap, Urb1, Cfap298, ENSMUSG00000116607, Gm15966, Ifngr2, Dnajc28, Donson, Gm10785, Itsn1, Rcan1, Cbr3, Cldn14, Ripply3, Pigp, Ttc3, Dyrk1a, Erg,
Get1, Ripk4, Prdm15, Mir6964, C2cd2, A630089N07Rik, Gm4829, Tfb1m, 1700102H20Rik, Ezr, Prr18, T, 6530411M01Rik, Qki, A230009B12Rik, Tcte2, Gm49936, Tbp, Psmb1, Riok2, Gm53028, Lnpep, Zfp213, Zfp13, Bicdl2,
Flywch1, Gm16275, Prss33, Prss41, ENSMUSG00000117488, Kctd5, Atp6v0c, Mlst8, Nherf2, Noxo1, Gfer, Rps2, Snora64, Snora78, ENSMUSG00000090101, Spsb3, Nubp2, Jpt2, Cacna1h, Lmf1, Metrn, Gm50367, Pigq, Decr2, Crebrf,
Cuta, Mir3083, Uqcc2, Ilrun, Fance, Brpf3, Gm49864, Kctd20, ENSMUSG00000117080, Stk38, Mtch1, Btbd9, Gm50240, ENSMUSG00000118382, Abcg1, Ndufv3, Gm49999, Wiz, ENSMUSG00000117392, Zfp870, Kifc1, Rps18, Vps52, Ring1, Mir219a-1,
Gm26940, Mir219c, Slc39a7, Rxrb, Gm20427, H2-DMa, Tap1, Psmb9, Atf6b, Ddah2, Ly6g6e, Mir6973a, H2-Q5, Atat1, Abcf1, H2-T23, ENSMUSG00000073405, BC023719, Gm20495, Rpp21, Trim39, Rnf39, Or2i1, Or11a4, Gm25104,
Or2h15, ENSMUSG00000106106, Rcan2, ENSMUSG00000089849, Mrpl14, Tmem63b, Dlk2, ENSMUSG00000065808, Rrp36, Ppp2r5d, Taf8, Mdfi, Gm25201, Trem5, Lrfn2, Mocs1, Gm20540, Dazl, Satb1, ENSMUSG00000103753, Kat2b, Sh3gl1, Dpp9, Kdm4b, Nrtn,
Khsrp, Gpr108, Mtcl1, Gm49937, L3mbtl4, ENSMUSG00000073374, Akain1, ENSMUSG00000096988, Tgif1, Lpin2, Gm49916, Ndc80, Mettl4-ps1, Spdya, Wdr43, ENSMUSG00000117637, Clip4, Lclat1, Fam98a, Cebpzos, Prkd3, Qpct, Cdc42ep3, Gm17315, Dhx57,
Morn2, Gm11096, Kcng3, Mta3, Thada, Abcg8, Abcg5, Gm18832, Pigf, Cript, Epcam, Msh2, Gm50040, Foxn2, Ston1, Gtf2a1l, Cul2, Bambi, Arhgap12, Mpp7, Gm37148, Fzd8, Usp14, Rock1, Abhd3,
4930563E18Rik, Rbbp8, Gm50069, Cables1, Mir1901, ENSMUSG00000097440, Rmc1, Lama3, Rnf138, Klhl14, 4930426D05Rik, Asxl3, Zfp35, Polr2d, Gm26533, Iws1, Camk4, ENSMUSG00000097710, Epb41l4a, Reep5, Pkd2l2, Gfra3, Kdm3b, Paip2, Gm50163,
Prob1, Ube2d2a, Cystm1, Slc35a4, Apbb3, Tmco6, Wdr55, ENSMUSG00000065145, Gm26672, BC037039, Rnf14, Spry4, ENSMUSG00000118257, Arhgap26, Pabpc2, ENSMUSG00000103616, Tnfaip8, ENSMUSG00000086600, Sncaip, Cep120, Csnk1g3, Gm4221, Gm6942, Rbm22, Hmgxb3,
Ppargc1b, Csnk1a1, ENSMUSG00000102778, Grpel2, 1500015A07Rik, Fbxo38, Spink10, Apcdd1, Gm50128, Napg, St8sia3os, Zfp532, ENSMUSG00000117992, Gm50119, Gnal, Psmg2, Cep76, Ptpn2, Cep192, 4930549G23Rik, Ldlrad4, Elac1, Me2, Dym, Smad2,
Ier3ip1, ENSMUSG00000117732, Naa12, Txnl4a, Slc66a2, Nfatc1, Gm27239, Tshz1, Gm37216, Cndp2, Neto1, Gm45871, Gal, Unc93b1, Ndufv1, Cdk2ap2, Tmem134, Aip, Coro1b, ENSMUSG00000097233, Pold4, 2010003K11Rik, Rce1, Sptbn2, Ccs,
Ccdc87, Actn3, Zdhhc24, Dpp3, Slc29a2, Yif1a, Rab1b, Klc2, ENSMUSG00000117710, ENSMUSG00000117845, Kat5, Gm37376, Syvn1, Mrpl49, Fau, Sac3d1, Nrxn2, ENSMUSG00000052188, Esrra, Plcb3, Otub1, Naa40, Rcor2, Spindoc, ENSMUSG00000099923,
Mir6991, Slc22a6, Ubxn1, Ahnak, Tmem216, Vps37c, Tle4, D030056L22Rik, Trpm6, Apba1, Pgm5, Kank1, Dmrt3, Gm48775, D930032P07Rik, Slc1a1, Gldc, ENSMUSG00000118168, Ch25h, Gm26902, Ifit1bl1, Htr7, Pcgf5, Gm47735, Gm50112,
Tnks2, Gm25268, Cyp26a1, Ffar4, Pdlim1, Ccnj, Rrp12, 4933411K16Rik, Avpi1, Hps1, Ndufb8, Btrc, ENSMUSG00000114673, Fbxw4, Pprc1, Pitx3, Arl3, Sfxn2, Pcgf6, Stn1, Sorcs1, Gm26629, Xpnpep1, Mxi1, Gpam,
ENSMUSG00000118099, Acsl5, Adrb1, Ccdc186, Afap1l2, Gfra1, Eno4, Shtn1, Slc18a2, Gm29261, ENSMUSG00000043623, Fam204a, Prlhr, Prdx3, Gm13175, Frmd4a, Upf2, Taf3, ENSMUSG00000103570, Rbm17, Il15ra, Gm37742, Vim, Arl5b, Nsun6,
Commd3, Msrb2, Etl4, Enkur, Thnsl1, Gad2, Hnmt, Rnf208, Grin1, Sapcd2, C8g, Fbxw5, Bmyc, Ubac1, Gpsm1, Snapc4, Gm13563, Inpp5e, Dipk1b, Abo, Med22, Rpl7a, Gm23969, Surf4, Stkld1,
Rexo4, Gm25541, Gm13421, Mrps2, Ralgds, Tsc1, Ttf1, Med27, Prrt1b, Mir6997, Pkn3, Lrrc8a, ENSMUSG00000100747, Phyhd1, Miga2, Gm32316, Tor1a, Ncs1, Prrc2b, ENSMUSG00000086216, Ciz1, Gm23369, Cdk9, Mir2861, Mir3960,
6330409D20Rik, Ralgps1, Mvb12b, Cutal, Cntrl, Gm43128, Stom, ENSMUSG00000106994, Ttll11, Morn5, Ndufa8, ENSMUSG00000081496, Rabgap1, Zbtb26, Zbtb6, Nek6, Nr6a1, Rpl35, Arpc5l, Kynu, Rif1, Stam2, Fmnl2, Galnt13, Kcnj3,
ENSMUSG00000091922, Dpp4, Ttc21b, Gm23328, Stk39, ENSMUSG00000088365, Spc25, Bbs5, ENSMUSG00000083007, Klhl23, Ubr3, Slc25a12, Hat1, Itga6, Cdca7, Scrn3, Cirsr, Wipf1, Hoxd13, Hoxd8, Hoxd1, Mtx2, Rbm45, Plekha3, Ccdc141,
Zfp385b, Cerkl, Ctnnd1, Or9g3, Or4x12, Fnbp4, Kbtbd4, Ndufs3, Celf1, Ckap5, ENSMUSG00000087018, Phf21a, Prdm11, Trp53i11, Hsd17b12, ENSMUSG00000075020, Lrrc4c, Gm10800, Iftap, Trim44, Slc1a2, A930006I01Rik, Cd59b, D430041D05Rik, Qser1,
Prrg4, Rcn1, Mpped2, Bdnf, Lin7c, Gm13961, Lpcat4, Aqr, Spred1, 1700054M17Rik, Eif2ak4, Ivd, Rpusd2, Oip5os1, Ltk, Mga, Mapkbp1, Ehd4, Vps39, Haus2, Lrrc57, Stard9, Ubr1, Mapda, Lcmt2,
Map1a, Ell3, ENSMUSG00000081219, Spata5l1, Cep152, Cops2, Galk2, Slc27a2, Usp8, Blvra, Zfp661, Nphp1, Bub1, Bcl2l11, Stk35, Snord110, Idh3b, Ebf4, Cpxm1, Lzts3, ENSMUSG00000089662, Dnaaf9, Cenpb, Gm14233, Prnp,
Prn, Slc23a2, Gm14051, Tmem230, Bmp2, Tmx4, Gm36967, Btbd3, Ndufaf5, Esf1, Snrpb2, Ovol2, ENSMUSG00000084837, Zfp133-ps, Sec23b, Dtd1, Kiz, Nkx2-4, Pax1, Sstr4, Entpd6, Pygb, Ninl, Psmf1, Scrt2,
Tcf15, Mcts2, Id1, Pofut1, Plagl2, Dnmt3b, ENSMUSG00000079000, E2f1, Zfp341, ENSMUSG00000097602, Rpl5-ps2, Eif2s2, ENSMUSG00000084897, Ahcy, ENSMUSG00000109877, Gss, ENSMUSG00000085010, Mmp24os1, Eif6, Gm16098, Cpne1, Rbm12, Gm28036, Phf20, Cnbd2,
Scand1, Samhd1, Rbl1, Rpn2, Mroh8, Blcap, Plcg1, Lpin3, Gm16751, Chd6, Gm45447, Tox2, Fitm2, ENSMUSG00000053353, Stk4, Zmynd8, Gm14267, Trp53rkb, Rnf114, Spata2, Pard6b, Mocs3, Dpm1, ENSMUSG00000093752, Cyp24a1,
4930470P17Rik, Tfap2c, Pck1, Stx16, Npepl1, Lsm14b, Slco4a1, Tcfl5, Slc17a9, Gmeb2, Zfp512b, Prpf6, ENSMUSG00000082786, Polr3k, 4930539M17Rik, Impa1, Ca3, Gm37836, Bhlhe22, ENSMUSG00000082766, ENSMUSG00000048106, Hltf, Gm37136, Eif5a2, 1700112D23Rik,
ENSMUSG00000065361, ENSMUSG00000102505, Mynn, Gpr160, Zmat3, Gm36990, Pik3ca, Fxr1, Gm43077, Sox2, Gm17887, Bltp1, Fgf2, ENSMUSG00000054779, Afg2a, Nudt6, ENSMUSG00000103843, Pabpc4l, Naa15, Gm38000, Maml3, Cog6, Nhlrc3, Proser1, Supt20,
Spart, Tm4sf4, ENSMUSG00000106553, Med12l, Gm43570, Dhx36, Slc33a1, Gm26850, Gfm1, Rarres1, Mfsd1, Gm412, Sptssb, Gm23484, Fstl5, Pdgfc, Gucy1b1, Gucy1a1, Map9, Gm26771, Tlr2, Trim2, Fhdc1, Glt28d2, Gm37240,
ENSMUSG00000106508, Sh3d19, Cd1d2, Kirrel1, Prcc, Mef2d, 1700113A16Rik, Cct3, Tsacc, Sema4a, Mir1905, Ssr2, Arhgef2, ENSMUSG00000093390, Gm17146, Msto1, Clk2, Cks1b, Il6ra, Gm42809, Hax1, Gm19710, Crtc2, Npr1, Rorc,
Mrpl9, Oaz3, Zfp687, ENSMUSG00000085956, Psmd4, Pip5k1a, Arnt, Prpf3, Gm26594, Aph1a, Bola1, Gm42743, Gm20628, H2bc18, ENSMUSG00000097299, ENSMUSG00000097539, Txnip, Lix1l, Pex11b, Gm42957, Pias3, Chd1l, Pde4dip, Spag17, Ttf2,
Gm42538, Slc22a15, Vangl1, ENSMUSG00000089916, Sycp1, Nras, Bcas2, ENSMUSG00000085754, Mov10, Dram2, Cept1, Alx3, Gstm1, Gnai3, Amigo1, Atxn7l2, Sypl2, ENSMUSG00000105961, Sort1, Gm12523, Celsr2, Gm23336, ENSMUSG00000088185, Gm43435, Stxbp3,
Prpf38b, Cdc14a, Slc35a3, Palmd, 4930455H04Rik, Tlcd4, Alg14, Gm43285, Prss12, ENSMUSG00000105784, Ugt8a, Ank2, Larp7, Zgrf1, Enpep, Gar1, Mcub, Col25a1, Rpl34, Gm42997, Lef1os1, Tet2, Gm42567, Cxxc4, Cenpe,
Adh1, Metap1, Eif4e, Mir1956, Gm43723, Tspan5, Gm19166, Bcl10, 2410004B18Rik, Adgrl2, Gm42647, Gipc2, ENSMUSG00000097293, Usp33, Msh4, Negr1, ENSMUSG00000085084, Gm43527, Tmem68, Tgs1, Tox, Cfap418, ENSMUSG00000106355, Rad54b, Nbn,
Osgin2, Coq3, Pou3f2, Klhl32, Ufl1, Map3k7, Ankrd6, Srsf12, Dnaja1, Mir207, Ubap1, Dctn3, Stoml2, Gm25010, Grhpr, Zbtb5, 1700055D18Rik, Exosc3, Ncbp1, Tstd2, Xpa, Trmo, Msantd3, Plppr1, Pgap4,
Smc2, Smc2os, Nipsnap3b, Lexis1, Fsd1l, Klf4, Actl7b, Gm26657, Elp1, Abitram, Frrs1l, ENSMUSG00000085654, Zkscan16, Susd1, Snx30, ENSMUSG00000081755, Zfp618, Ambp, Whrn, Atp6v1g1, Rasef, ENSMUSG00000085034, ENSMUSG00000099273, Mpdz, ENSMUSG00000087540,
Zdhhc21, Cntln, Slc24a2, Ifna14, ENSMUSG00000073809, Gm13286, ENSMUSG00000086074, Plaa, Ift74, Mysm1, ENSMUSG00000086251, Junos, ENSMUSG00000084939, Atg4c, Foxd3, ENSMUSG00000092763, Gm57839, E130102H24Rik, Dnajc6, Pde4b, Gm24869, Mier1, Dnai4, Oma1, Dab1,
Ssbp3, Cyb5rl, Mrpl37, Lrrc42, Ift25, Zfyve9, Btf3l4, Cmpk1, Gm24045, Faah, ENSMUSG00000028700, Ipp, Ccdc17, C530005A16Rik, Eif2b3, ENSMUSG00000095676, 1700012C08Rik, Tmem53, Armh1, Eri3, B4galt2, Gm12841, Kdm4a, Ptprf, Hyi,
Slc2a1, Ccdc30, Ppcs, Zmynd12, Hivep3, Ctps1, Cited4, Rims3, Smap2, ENSMUSG00000083679, Ppt1, Pou3f1, ENSMUSG00000098760, Cdca8, Airim, Dnali1, Snip1, Zc3h12a, Eva1b, Mnmip1, Trappc3, Adprs, Clspn, 5730409E04Rik, AU040320,
Ncdn, Zmym4, Sfpq, Zmym6, Gja4, Phc2, Azin2, Yars1, S100pbp, Rbbp4, Zbtb8os, Bsdc1, Marcksl1, Tmem39b, Col16a1, ENSMUSG00000085517, Srsf4, Ythdf2, ENSMUSG00000083757, Snora16a, Snhg12, ENSMUSG00000105911, Rcc1, Phactr4, Atp5if1,
Gm12999, Dnajc8, Map3k6, Trnp1, Kdf1, Rps6ka1, ENSMUSG00000080474, Srsf10, Fuca1, Hmgcl, ENSMUSG00000059291, Asap3, Zfp46, Hspg2, Eif4g3, Sh2d5, Tmco4, Htr6, Gm52956, Aldh4a1, Fbxo42, Cplane2, Plekhm2, Gm13224, Gm13231,
ENSMUSG00000082334, ENSMUSG00000081595, ENSMUSG00000073716, ENSMUSG00000093919, ENSMUSG00000094017, Gm13135, Zfp988, Gm15951, ENSMUSG00000081179, Plod1, Mthfr, Clcn6, Agtrap, Tardbp, Pex14, Cenps, Ube4b, Lzic, Nmnat1, Spsb1, H6pd, Tnfrsf9, Thap3, Phf13, Icmt,
Gm833, Dffb, Cep104, Pex10, Gabrd, Gnb1, Slc35e2, Cdk11b, Gm16023, Fndc10, Ube2j2, Agrn, Lrrd1, Cyp51, Rundc3b, Abcb4, ENSMUSG00000099209, Pclo, Gm21009, Pmpcb, Reln, Gm15421, Gm21846, Rint1, Snhg26,
Gbx1, Abcf2, Prkag2, Actr3b, ENSMUSG00000090671, Rnf32, Cenpa, Agbl5, Ucn, ENSMUSG00000101678, Mrpl33, Slc5a1, Nicol1, Poln, Haus3, Zfyve28, Cfap99, Fam193a, Nop14, Grk4, Htt, Ablim2, Afap1, Tada2b, Cfap184,
Tbc1d14, ENSMUSG00000088707, Zbtb49, Lyar, Wdr1, Ldb2, Med28, Ccdc149, Lgi2, Pi4k2b, ENSMUSG00000077316, Smim20, Gm15820, Pcdh7, ENSMUSG00000104868, Pgm2, Tbc1d1, Klhl5, Rfc1, Lias, Rpl9, Gm43311, Rbm47, Gm26725, Gabra2,
Slc10a4-ps, Cwh43, Nmu, Exoc1, Srp72, Hopx, ENSMUSG00000087541, Adgrl3, Gm43368, Utp3, Dck, Adamts3, Cxcl3, Mthfd2l, Cdkl2, ENSMUSG00000088777, Nup54, Mir6415, Scarb2, Ccdc158, Sowahb, Septin11, Gm43173, 2010109A12Rik, Ccni,
Fras1, Gm42604, Antxr2, Gm42759, Vamp9, Hnrnpd, Gm17092, 5430416N02Rik, ENSMUSG00000098711, ENSMUSG00000098793, Gm42690, Cops4, Mrps18c, Helq, Gm43511, Gm43272, ENSMUSG00000092354, Pkd2, Lrrc8b, Gm17937, Zfp644, Gm28039, Tgfbr3, Ccdc18, Tmed5,
Dgkq, Idua, Slc26a1, Zfp1007, Gm35315, Pgam5, Pole, Pxmp2, Galnt9, Ddx51, Noc4l, Ep400, Gm15559, Crybb3, ENSMUSG00000104576, Sart3, Iscu, Usp30, Fam222a, Gltp, Tchp, Acads, Unc119b, Srsf9, Msi1,
Gm43231, Pxn, Gcn1, Gm43637, Vsig10, ENSMUSG00000072688, Fbxo21, ENSMUSG00000088085, Hrk, Med13l, Naa25, Mir7031, Cux2, Tctn1, Anapc7, Kdm2b, Diablo, Denr, Abcb9, Pitpnm2, Ddx55, Ccdc92, Zfp664, Psph, Crcp,
Asl, Caln1, ENSMUSG00000104987, Gm28616, Castor2, Gm15627, Gtf2ird2, Bud23, Dnajc30, Rhbdd2, Hspb1, Sh2b2, Cux1, Col26a1, Fis1, Ache, Gm42456, Ufsp1, Mir8116, Ephb4, Epo, Gnb2, ENSMUSG00000090873, Ppp1r35, Zkscan1,
Zscan21, Zfp113, Trappc14, 6330418K02Rik, Zfp68, Gm42815, Prkar1b, ENSMUSG00000106127, Adap1, Cox19, ENSMUSG00000087248, Eif3b, Gna12, Sdk1, Radil, Fscn1, Ints15, Gm42501, Gm42504, Eif2ak1, Aimp2, ENSMUSG00000079109, Lmtk2, Tecpr1, Gm43267,
Baiap2l1, Dmrt1i, Nptx2, Trrap, Pdap1, Bud31, Ptcd1, Cpsf4, Cyp3a11, Wasf3, Gtf3a, Flt1, Mtus2, Gm15721, Slc7a1, 2210417A02Rik, Brca2, N4bp2l2, ENSMUSG00000097321, Pon3, Gm20619, Asns, Rnps1-ps, Phf14, Foxp2,
Mdfic, Cav1, Capza2, ENSMUSG00000098570, Wnt2, Asz1, Lsm8, ENSMUSG00000106874, Ing3, Fam3c, Fezf1, Tmem229a, Gm24443, Gpr37, Gm37940, Tspan33, Exoc4, Bpgm, Cyren, Klrg2, Mkrn1, Gm10244, Ssbp1, Clcn1, Fam131b,
Or10ac1, Tpk1, Gm6352, Zfp398, Zfp212, Krabd3, Gm16630, Zfp862-ps, Rarres2, Igf2bp3, Ccdc126, Hnrnpa2b1, Mir196b, Hoxa13, ENSMUSG00000098484, Jazf1, Ggct, Fkbp9, Vopp1, Fam13a, ENSMUSG00000047905, Rpia, Chmp3, ENSMUSG00000107406, Reep1,
Tmem150a, Vamp8, Capg, Tgoln1, Tcf7l1, ENSMUSG00000080824, Gcfc2, Eva1a, Tlx2, Mthfd2, Gm43890, Dguok, Tex261, Spr-ps1, Rab11fip5, Noto, Smyd5, Cct7, Pradc1, Nat8f2, Dusp11, 4930553P18Rik, Aak1, 2610306M01Rik, Gfpt1,
Gm5577, H1f10, ENSMUSG00000106591, ENSMUSG00000108227, Rab7, Eefsec, ENSMUSG00000107561, Txnrd3, Zxdc, Cfap100, Iqsec1, Tmem43, Chchd4, Gm45218, Slc6a6, Gm44315, ENSMUSG00000092767, Eogt, Gm44065, Uba3, Frmd4b, Rybp, Ppp4r2, Pdzrn3, Itpr1,
Brpf1, Gm43935, Camk1, Il17rc, Prrt3, Emc3, Fancd2, Vhl, Tamm41, Washc2, 9530062K07Rik, Zfp422, Zfp637, Bms1, Zfp9, Wnt5b, B4galnt3, Kdm5a, Il17ra, Gm44124, Cecr2, Gm44014, Slc6a13, Rimklb, Apobec1,
Gm5112, Cops7a, Ltbr, Ntf3, Rad51ap1, Ferry3, Cracr2a, Tead4, Foxm1, Rhno1, Itfg2, Olr1, Borcs5, Dusp16, Grin2b, Gm26653, ENSMUSG00000071141, Gm44131, Atf7ip, Gm44140, Plbd1, Gucy2c, Kcnj8, Cmas, Gm7457,
St8sia1, Etfrf1, Dnai7, Kras, Gm15706, Gm43909, Bhlhe41, Bmal2, Klhl42, Pthlh, Ergic2, 4732416N19Rik, Caprin2, Leng1, Gm15929, Rps9, Cdc42ep5, Rdh13, Kmt5c, Ube2s, Zfp628, U2af2, Gm45133, Or2bd2, Or10am5,
Zim1, Zfp418, ENSMUSG00000110379, Vmn2r56, Zfp128, Zscan22, Rps5, Slc27a5, Zbtb45, Lig1, Kat6b-ps2, Selenow, Sae1, Arhgap35, Gm29443, Slc1a5, Dact3, 9330104G04Rik, Nova2, Ppp1r13l, Polr1g, Apoc4, Apoc2l, Tomm40, Lncob1,
Igsf23, Cadm4, Arhgef1, Prr19, Tmem145, Tgfb1, Egln2, Snrpa, Actmap, Numbl, Pld3, 2310022A10Rik, Akt2, Eid2, Timm50, Paf1, Med29, Fbxo17, Ech1, Sipa1l3, Zfp82, Zfp382, Capns1, ENSMUSG00000109049, Prodh2,
Hamp, Usf2, Gm17077, Hpn, Wtip, Gm12781, Chst8, Gm35611, Rhpn2, Gm18254, Tdrd12, Dpy19l3, Gm28076, ENSMUSG00000100905, 1600014C10Rik, Gm33989, ENSMUSG00000092191, Iglon5, Zfp719, Aspdh, Atf5, ENSMUSG00000074141, Nup62, Akt1s1, Tbc1d17,
Mir707, Gm15545, Prmt1, Lin7b, Ftl1, ENSMUSG00000110350, Nomo1, Gtf2h1, Hps5, Spty2d1, Gm32031, Tmem86a, Gm45474, Ptpn5, Prmt3, Nell1, Gas2, Tubgcp5, Herc2, Gm34121, Gm22496, ENSMUSG00000094095, Chrna7, Mphosph10, Mcee,
Nsmce3, Chsy1, Lrrk1, Gm45098, Adamts17, ENSMUSG00000109329, Ttc23, Fam169b, ENSMUSG00000086628, Gm44946, Gm29295, Rgma, Chd2, Fam174b, ENSMUSG00000091890, Aen, ENSMUSG00000108387, Polg, ENSMUSG00000108599, Pex11a, Wdr93, Cib1, Gdpgp1, Ttll13, Ngrn,
Man2a2, Furin, Blm, Iqgap1, 3110040N11Rik, Gm45845, Gm45016, Adamtsl3, Gm22177, Picalm, 2310010J17Rik, Dlg2, Gm45178, Fam181b, ENSMUSG00000054061, Clns1a, Rsf1os2, Emsy, ENSMUSG00000097974, Or2at1, Pgm2l1, Gm34821, P4ha3, Ppme1, C2cd3,
Fam168a, Arhgef17, Stard10, Arap1, ENSMUSG00000110239, Clpb, ENSMUSG00000073985, Lamtor1, Tomt, Rhog, Or52p2, Or52k2, ENSMUSG00000085700, Fhip1b, Gm45885, Smpd1, Arfip2, ENSMUSG00000089847, Gm45799, Rrp8, Ilk, Rbmxl2, Tub, Stk33, 1700095J03Rik,
Akip1, Scube2, Gm16336, Usp47, Gm45355, Btbd10, Far1, Spon1, Gm45615, Rps4l-ps, Gm44652, Gprc5b, ENSMUSG00000109404, Eef2k, Scnn1g, Cacng3, Arhgap17, Il4ra, Ppp4c, Kif22, Fbrs, Gm39090, Setd1a, Gm45204, Prss53,
Prss36, Pycard, Gm45205, Rgs10, Tial1, Gm32816, Wdr11, 2310057M21Rik, Pstk, Cpxm2, Gm15677, Eef1akmt2, Abraxas2, D7Ertd443e, Dock1, Mgmt, Inpp5a, Syce1, Scgb1c1, C330022C24Rik, Pgghg, Gm45299, Ptdss2, Tmem80, Deaf1,
Gm45416, Tollip, Cdkn1c, Gm44732, Tnfrsf23, Nadsyn1, Dhcr7, Ano1, Insr, Retn, Ctxn1, Zfp958, Gm45075, Efnb2, ENSMUSG00000040467, Nalf1, ENSMUSG00000105098, Rab20, ENSMUSG00000096957, Gm45592, F7, ENSMUSG00000091443, Slc9d1, Dcun1d2, ENSMUSG00000107742,
Tfdp1, Upf3a, Champ1, Arhgef10, Nek3, Tpte, Polb, Golga7, Gm45412, Tcim, Adam32, Tacc1, Gm45237, Letm2, ENSMUSG00000043794, ENSMUSG00000088176, Ash2l, Fnta, Gm45647, Erlin2, Plpbp, ENSMUSG00000091154, Eif4ebp1, Unc5d, Gm6853,
Gsr, Fgf20, Micu3, Mir7666, Pdgfrl, ENSMUSG00000085445, Frg1, Ccdc110, Snx25, Gm15634, Slc25a4, ENSMUSG00000110544, Dctd, ENSMUSG00000110238, Aadat, Sh3rf1, Cbr4, Tll1, Gm25275, Csgalnact1, Gm45850, Ndufa13, Tssk6, Yjefn3, Sugp1,
Mau2, Hapln4, Tmem161a, Homer3, Upf1, Crtc1, ENSMUSG00000110052, Ell, Rpl18a, Babam1, Ankle1, Tmem221, Jak3, Insl3, Zfp617, Zfp961, Tpm4, Ap1m1, Calr3, 1700030K09Rik, Cherp, ENSMUSG00000094594, Gm9725, Clgn, Scoc,
Gm5910, Dnajb1, Pkn1, Mir1668, Yju2b, Nacc1, Nfix, Hook2, Trir, Tnpo2, Fbxw9, A230103J11Rik, Mylk3, Gpt2, N4bp1, ENSMUSG00000098434, Cbln1, Gm2694, Zfp423, Heatr3, ENSMUSG00000055968, Mir7071, Nkd1, Sall1, Rbl2,
Gm45290, Mmp2, Ces1f, Gnao1, Gm30606, Nudt21, Ogfod1, Gm15889, Arl2bp, Gm7418, Setd6, ENSMUSG00000110011, Tk2, Nae1, Phaf1, Tmem208, Fbxl9, Zdhhc1, Ripor1, Ctcf, Agrp, Gm5914, Carmil2, Tsnaxip1, Ranbp10,
Thap11, Edc4, Pla2g15, Slc7a6, Sntb2, Pdf, Terf2, Mir7075, Nob1, Zfhx3, Hp, Dhodh, Marveld3, Zfp612, Mtss2, St3gal2, Ddx19b, ENSMUSG00000092671, Pdpr, Ldhd, Bcar1, Chst5, Nudt7, Wwox, ENSMUSG00000090217,
Cmc2, Cenpn, Gan, Cmip, Hsbp1, Mlycd, Mbtps1, A330074K22Rik, Map1lc3b, Banp, Gm27011, Zfpm1, Zc3h18, Cdt1, Cbfa2t3, Gm45894, Cdk10, Tcf25, Rab4a, Ccsap, Nup133, Gm45890, Taf5l, Urb2, Pgbd5,
Disc1, Ntpcr, Coa6, ENSMUSG00000110498, Gm26397, Rbm34, ENSMUSG00000088580, Nrp1, Mir1903, Gm10715, Mir101c, Cfap300, Mtmr2, Fut4, 1700012B09Rik, Mre11a, Ankrd49, Bkgd, Taf1d, Cep295, Chordc1, Zfp846, Gm24067, Cdc37, Pde4a,
Qtrt1, Gm16853, Mir7083, Prkcsh, Odad3, Ecsit, Pigyl, Matcap2, Rp9, Herpud2, Gm29642, Septin7, Vps26b, Ncapd3, Jam3, Igsf9b, Ddx25, Pus3, Stt3a, Gm26787, Tmem218, Gm48742, Gm36435, Cbl, Abcg4,
Gm47204, Cep164, Apoa1, Apoc3, Gm47544, Usp28, Zw10, ENSMUSG00000105991, Gm11149, Dixdc1, Zc3h12c, Rab39a, Gldn, Dmxl2, Fbxo22, Gm47175, Scamp2, Arid3b, Sema7a, Neo1, Adpgk, Parp6, Pkm, Myo9a, Senp8,
Glce, Mir5133, Gm24526, ENSMUSG00000094201, Smad3, Lctl, Snapc5, Tipin, Ints14, Parp16, Pdcd7, Csnk1g1, Ppib, Snx1, Herc1, Usp3, Rab8b, C2cd4a, Vps13c, Tcf12, Rfx7, 4930509E16Rik, Prtg, Pygo1, Ccpg1,
Pierce2, Gm20649, Lysmd2, ENSMUSG00000103794, Elovl5, ENSMUSG00000065037, C920006O11Rik, Ddx43, ENSMUSG00000090724, Slc17a5, Ube3d, Snap91, Snx14, Minar1, ENSMUSG00000102406, Gm19193, U2surp, Gm28424, Pls1, Gk5, ENSMUSG00000101615, ENSMUSG00000085541, Faim, Mras, Dbr1,
Gm28586, Slc35g2, Gm5161, Slco2a1, Inhca, Nphp3, Gm33054, ENSMUSG00000099373, Dusp7, Rpl29, Dock3, ENSMUSG00000092963, Gm17041, Rbm6, Mon1a, Traip, Mst1, Mir7088, Bsn, Gm37247, Rhoa, Tcta, Impdh2, P4htm, Tmem89,
Pfkfb4, Gm38004, Map4, Dhx30, Cspg5, Mir6236, Elp6, Ptpn23, Pth1r, Mir128-2, ENSMUSG00000089718, Gm36251, Gm47950, Crtap, Glb1, Tmppe, Cnot10, Dync1li1, Cmtm7, Osbpl10, Rbms3, ENSMUSG00000097240, Exog, 4930516B21Rik, Wdr48,
Gm2449, Ccr8, Slc25a38, Eif1b, D830035M03Rik, 5830454E08Rik, ENSMUSG00000111533, Ctnnb1, Sec22c, Ss18l2, Ccr9, Slc6a20a, Gm17200, Lztfl1, 2010315B03Rik, Flicr, Ppp1r3f, Plp2, Tfe3, Tbc1d25, Ebp, Mid1ip1, Usp9x, Uba1, Pgrmc1,
Septin6, Bcorl1, Hapstr2, Mtmr1, Vma21, F8a, Naa10, Fam50a, ENSMUSG00000015290, Fam90a1b, Apoo, Gspt2, Las1l, Pja1, Slc16a2, Hmgn5, Rps6ka6, Nxt2, Tspyl2, Cdkl5, Txlng, Syap1, Mid1, G530011O06Rik, ENSMUSG00000101059
